PITHD1 (Homo sapiens): relations recorded in curated interaction databases

PITHD1 interacts with ANKRD39 (BioGRID) [PMID 33961781]; AURKA (BioGRID) [PMID 32989298]; CCN5 (BioGRID) [PMID 26186194]; CCNF (BioGRID) [PMID 36114006]; CDC73 (IntAct/BioGRID/HPRD) [PMID 16169070]; CETN2 (BioGRID) [PMID 26344197]; CLDND1 (BioGRID) [PMID 33961781]; COLEC10 (HPRD) [PMID 16236267]; COPS5 (BioGRID) [PMID 31950832]; CRMP1 (IntAct/BioGRID) [PMID 28514442, 33961781]; DHX38 (BioGRID) [PMID 26344197]; DUSP13A (BioGRID) [PMID 27432908]; DUSP13B (BioGRID) [PMID 27432908]; EEF1A2 (IntAct/BioGRID) [PMID 28514442, 33961781]; EGLN3 (BioGRID) [PMID 26972000]; ELAVL1 (BioGRID) [PMID 19322201]; FMR1NB (BioGRID) [PMID 26186194]; FNTB (IntAct/BioGRID) [PMID 26186194, 28514442, 33961781]; FRA10AC1 (BioGRID) [PMID 33961781]; FXR2 (IntAct/BioGRID) [PMID 24981860]; HSPA1A (BioGRID) [PMID 33961781]; HSPA1B (BioGRID) [PMID 33961781]; HSPA7 (BioGRID) [PMID 33961781]; HUNK (IntAct) [PMID 35914814]; KDM5C (BioGRID) [PMID 26344197].
PITHD1 interacts with LRTM1 (BioGRID) [PMID 26186194]; MAPT (IntAct) [PMID 35063084]; METTL9 (BioGRID) [PMID 33961781]; OGA (BioGRID) [PMID 26344197]; PLEKHA4 (BioGRID) [PMID 31091453]; PRMT1 (BioGRID) [PMID 34728620]; PRNP (IntAct/BioGRID) [PMID 29791485]; PSMD4 (BioGRID) [PMID 27114451]; RECQL5 (IntAct/BioGRID) [PMID 28514442]; RPRD1A (IntAct/BioGRID) [PMID 28514442]; RRM2 (BioGRID) [PMID 33961781]; SLK (BioGRID) [PMID 26344197]; SNX27 (BioGRID) [PMID 34315543]; STX17 (BioGRID) [PMID 33961781]; TRIM67 (BioGRID) [PMID 36215168]; TSEN34 (BioGRID) [PMID 35831314]; WDR59 (IntAct/BioGRID) [PMID 28514442, 33961781]; YWHAB (BioGRID) [PMID 26344197]; ZDHHC19 (BioGRID) [PMID 33961781]; ZRANB1 (BioGRID) [PMID 35944360].